# autosomal recessive nonsyndromic deafness 36

Organism: Caenorhabditis elegans
Source: Alliance of Genome Resources disease annotations
Evidence codes: IEA electronic annotation

An autosomal recessive nonsyndromic deafness that is characterized by prelingual onset and has material basis in mutation in the ESPN gene on chromosome 1p36.

Associated genes (1):
- ZK792.4 (ANK_REP_REGION domain-containing protein): implicated via orthology, IEA based on ESPN (Hsa)

Identifier: DOID:0110494
Synonyms: autosomal recessive deafness 36; autosomal recessive deafness 36, with or without vestibular involvement; autosomal recessive deafness 36, without vestibular involvement; AUTOSOMAL RECESSIVE NONSYNDROMIC HEARING LOSS 36; DFNB36
Parent terms: is a autosomal recessive nonsyndromic deafness
